Organism: Mus musculus
Source: miEAA, miRTarBase mature

microRNAs (18):
- mmu-miR-105
- mmu-miR-150-5p
- mmu-miR-1896
- mmu-miR-1971
- mmu-miR-1981-5p
- mmu-miR-291a-3p
- mmu-miR-294-3p
- mmu-miR-295-3p
- mmu-miR-302a-3p
- mmu-miR-302b-3p
- mmu-miR-302d-3p
- mmu-miR-3087-3p
- mmu-miR-3110-5p
- mmu-miR-3470b
- mmu-miR-378a-3p
- mmu-miR-434-3p
- mmu-miR-5125
- mmu-miR-5127

microRNA set: Dkc1
